# sulfotransferase activity

Organism: Caenorhabditis elegans
Source: Gene Ontology annotations
Aspect: molecular function
Evidence codes: IBA biological aspect of ancestor; IEA electronic annotation

Catalysis of the transfer of a sulfate group from 3'-phosphoadenosine 5'-phosphosulfate to the hydroxyl group of an acceptor, producing the sulfated derivative and 3'-phosphoadenosine 5'-phosphate.

Genes annotated directly (1):
- ssu-1 (Sulfotransferase ssu-1): enables, IEA; IBA

Genes annotated directly: enables, IEA (31):
Y87G2A.16, T15D6.1, F49D11.3, T24A6.16, vep-2, T09E11.3, F56H6.4, hst-3.2, F01D5.10, chst-1, F17B5.4, C31B8.9, F40C5.1, hst-2, F56H6.13, T27C5.12, F49D11.6, B0273.115, C54F6.3, C18B2.2, hst-1, hst-3.1, F59D12.3, K06H6.5, F55B12.2,
ZK1025.2, ZK1025.8, Y48G1BL.7, K07H8.8, F25E5.2, F36D1.8

Further genes annotated to more specific terms (4):
F20C5.7, sul-1, tpst-1, tpst-2

Identifier: GO:0008146
Synonyms: sulphotransferase activity
Parent terms: is a transferase activity, transferring sulphur-containing groups
Child terms with annotated genes: aryl sulfotransferase activity (1); protein-tyrosine sulfotransferase activity (2); proteoglycan sulfotransferase activity (33)
